TG(22:4(7Z,10Z,13Z,16Z)/24:0/22:5(4Z,7Z,10Z,13Z,16Z))
Homo sapiens, Harmonizome dataset HMDB Metabolites of Enzymes

Link: http://www.hmdb.ca/metabolites/HMDB54695
Set type: metabolite
Association: protein-metabolite associations by manual literature curation
Measurement: association by literature curation

Genes (34):
- CES1 (carboxylesterase 1)
- LIPF (lipase F, gastric type)
- PNLIPRP2 (pancreatic lipase related protein 2 (gene/pseudogene))
- APOA1 (apolipoprotein A1)
- DGAT2 (diacylglycerol O-acyltransferase 2)
- LIPG (lipase G, endothelial type)
- DGAT1 (diacylglycerol O-acyltransferase 1)
- MOGAT1 (monoacylglycerol O-acyltransferase 1)
- SLC27A1 (solute carrier family 27 member 1)
- CETP (cholesteryl ester transfer protein)
- APOA4 (apolipoprotein A4)
- PNPLA3 (patatin like domain 3, 1-acylglycerol-3-phosphate O-acyltransferase)
- PNLIPRP1 (pancreatic lipase related protein 1)
- CPT1B (carnitine palmitoyltransferase 1B)
- LIPC (lipase C, hepatic type)
- CD36 (CD36 molecule (CD36 blood group))
- CEL (carboxyl ester lipase)
- LIPA (lipase A, lysosomal acid type)
- LIPE (lipase E, hormone sensitive type)
- LPL (lipoprotein lipase)
- P4HB (prolyl 4-hydroxylase subunit beta)
- APOC3 (apolipoprotein C3)
- PNPLA4 (patatin like domain 4, phospholipase and triacylglycerol lipase)
- PLB1 (phospholipase B1)
- MGLL (monoglyceride lipase)
- PNLIP (pancreatic lipase)
- MOGAT3 (monoacylglycerol O-acyltransferase 3)
- CPT2 (carnitine palmitoyltransferase 2)
- APOE (apolipoprotein E)
- MTTP (microsomal triglyceride transfer protein)
- CPT1A (carnitine palmitoyltransferase 1A)
- APOA5 (apolipoprotein A5)
- MOGAT2 (monoacylglycerol O-acyltransferase 2)
- APOB (apolipoprotein B)
